Organism: Mus musculus
Source: MSigDB 2026.2.Mm, GO biological process

Members (92):
- Abcc2 (ATP-binding cassette, sub-family C member 2)
- Abcc3 (ATP-binding cassette, sub-family C member 3)
- Abcc4 (ATP-binding cassette, sub-family C member 4)
- Abcc5 (ATP-binding cassette, sub-family C member 5)
- Abcc6 (ATP-binding cassette, sub-family C member 6)
- Abcg1 (ATP binding cassette subfamily G member 1)
- Abcg2 (ATP binding cassette subfamily G member 2 (Junior blood group))
- Adcy10 (adenylate cyclase 10)
- Adora1 (adenosine A1 receptor)
- Ank (progressive ankylosis)
- Arf1 (ARF GTPase 1)
- Atp2a1 (ATPase, Ca++ transporting, cardiac muscle, fast twitch 1)
- Calhm1 (calcium homeostasis modulator 1)
- Calhm2 (calcium homeostasis modulator family member 2)
- Calhm3 (calcium homeostasis modulator 3)
- Calhm6 (calcium homeostasis modulator family member 6)
- Cd47 (CD47 antigen (Rh-related antigen, integrin-associated signal transducer))
- Cln3 (CLN3 lysosomal/endosomal transmembrane protein, battenin)
- G6pc1 (glucose-6-phosphatase catalytic subunit 1)
- G6pc3 (glucose 6 phosphatase, catalytic, 3)
- Gja1 (gap junction protein, alpha 1)
- Gjb1 (gap junction protein, beta 1)
- Gltp (glycolipid transfer protein)
- Guk1 (guanylate kinase 1)
- Lbp (lipopolysaccharide binding protein)
- Lrrc8a (leucine rich repeat containing 8A VRAC subunit A)
- Lrrc8b (leucine rich repeat containing 8 family, member B)
- Lrrc8c (leucine rich repeat containing 8 family, member C)
- Lrrc8e (leucine rich repeat containing 8 family, member E)
- Mfsd2a (MFSD2 lysolipid transporter A, lysophospholipid)
- P2rx7 (purinergic receptor P2X, ligand-gated ion channel, 7)
- Panx1 (pannexin 1)
- Pla2g10 (phospholipase A2, group X)
- Plekha8 (pleckstrin homology domain containing A8)
- Pltp (phospholipid transfer protein)
- Psap (prosaposin)
- Ralbp1 (ralA binding protein 1)
- Rft1 (RFT1 homolog)
- Scarb1 (scavenger receptor class B, member 1)
- Shoc2 (Shoc2, leucine rich repeat scaffold protein)
- Slc15a2 (solute carrier family 15 (H+/peptide transporter), member 2)
- Slc15a3 (solute carrier family 15, member 3)
- Slc15a4 (solute carrier family 15, member 4)
- Slc17a9 (solute carrier family 17, member 9)
- Slc19a1 (solute carrier family 19 (folate transporter), member 1)
- Slc25a17 (solute carrier family 25 (mitochondrial carrier, peroxisomal membrane protein), member 17)
- Slc25a23 (solute carrier family 25 (mitochondrial carrier; phosphate carrier), member 23)
- Slc25a24 (solute carrier family 25 (mitochondrial carrier, phosphate carrier), member 24)
- Slc25a25 (solute carrier family 25 (mitochondrial carrier, phosphate carrier), member 25)
- Slc25a26 (solute carrier family 25 (mitochondrial carrier, phosphate carrier), member 26)
- Slc25a31 (solute carrier family 25 (mitochondrial carrier; adenine nucleotide translocator), member 31)
- Slc25a4 (solute carrier family 25 (mitochondrial carrier, adenine nucleotide translocator), member 4)
- Slc25a41 (solute carrier family 25, member 41)
- Slc25a42 (solute carrier family 25, member 42)
- Slc25a5 (solute carrier family 25 (mitochondrial carrier, adenine nucleotide translocator), member 5)
- Slc25a54 (solute carrier family 25, member 54)
- Slc28a1 (solute carrier family 28 (sodium-coupled nucleoside transporter), member 1)
- Slc28a2 (solute carrier family 28 (sodium-coupled nucleoside transporter), member 2)
- Slc28a2b (solute carrier family 28 member 2b)
- Slc28a3 (solute carrier family 28 (sodium-coupled nucleoside transporter), member 3)
- Slc29a1 (solute carrier family 29 (nucleoside transporters), member 1)
- Slc29a2 (solute carrier family 29 (nucleoside transporters), member 2)
- Slc29a3 (solute carrier family 29 (nucleoside transporters), member 3)
- Slc29a4 (solute carrier family 29 (nucleoside transporters), member 4)
- Slc35a1 (solute carrier family 35 (CMP-sialic acid transporter), member 1)
- Slc35a2 (solute carrier family 35 (UDP-galactose transporter), member A2)
- Slc35a3 (solute carrier family 35 (UDP-N-acetylglucosamine (UDP-GlcNAc) transporter), member 3)
- Slc35a4 (solute carrier family 35, member A4)
- Slc35a5 (solute carrier family 35, member A5)
- Slc35b1 (solute carrier family 35, member B1)
- Slc35b2 (solute carrier family 35, member B2)
- Slc35b3 (solute carrier family 35, member B3)
- Slc35b4 (solute carrier family 35, member B4)
- Slc35c1 (solute carrier family 35, member C1)
- Slc35c2
- Slc35d1 (solute carrier family 35 (UDP-glucuronic acid/UDP-N-acetylgalactosamine dual transporter), member D1)
- Slc35d2 (solute carrier family 35, member D2)
- Slc35d3 (solute carrier family 35, member D3)
- Slc35e3 (solute carrier family 35, member E3)
- Slc35g3 (solute carrier family 35, member G3)
- Slc37a1 (solute carrier family 37 (glycerol-3-phosphate transporter), member 1)
- Slc37a2 (solute carrier family 37 (glycerol-3-phosphate transporter), member 2)
- Slc37a4 (solute carrier family 37 (glucose-6-phosphate transporter), member 4)
- Slc46a2 (solute carrier family 46, member 2)
- Slc50a1 (solute carrier family 50 (sugar transporter), member 1)
- Slc5a1 (solute carrier family 5 (sodium/glucose cotransporter), member 1)
- Slc5a2 (solute carrier family 5 (sodium/glucose cotransporter), member 2)
- Spns1 (SPNS lysolipid transporter 1, lysophospholipid)
- Tmem241
- Unc93a (unc-93 homolog A)
- Unc93a2 (unc-93 homolog A2)
- Vldlr (very low density lipoprotein receptor)

Gene set: GOBP_CARBOHYDRATE_DERIVATIVE_TRANSPORT
carbohydrate derivative transport
Exact source: GO:1901264
